Organism: Mus musculus (genes given as human orthologs)
Source: Harmonizome dataset MPO Gene-Phenotype Associations
Set type: phenotype
Association: gene-phenotype associations from phenotyping studies of knockout mice
Measurement: association by various assays depending on phenotype

Genes (8):
- APC (APC regulator of Wnt signaling pathway)
- BRCA1 (BRCA1 DNA repair associated)
- CAV1 (caveolin 1)
- CDH3 (cadherin 3)
- CDKN2C (cyclin dependent kinase inhibitor 2C)
- HRAS (HRas proto-oncogene, GTPase)
- RB1 (RB transcriptional corepressor 1)
- SIRT2 (sirtuin 2)

Gene set: mammary gland hyperplasia
overdevelopment or increased size of the mammary gland, usually due an increased number of cells (Mammalian Phenotype Ontology, MP_0000630)
Link: http://www.informatics.jax.org/searches/Phat.cgi?id=MP:0000630
